Organism: Homo sapiens
Source: miEAA, NPInter mature

microRNAs (22):
hsa-miR-1249-3p hsa-miR-125a-3p hsa-miR-125b-5p hsa-miR-129-2-3p hsa-miR-129-5p hsa-miR-136-3p hsa-miR-154-3p hsa-miR-192-3p hsa-miR-196b-3p hsa-miR-215-5p hsa-miR-3064-3p hsa-miR-331-3p hsa-miR-382-5p hsa-miR-4319 hsa-miR-486-3p hsa-miR-487a-3p hsa-miR-490-3p hsa-miR-491-3p hsa-miR-744-3p hsa-miR-758-3p hsa-miR-760 hsa-miR-9-5p

microRNA set: TSGA10
